Set: TG(20:3n6/20:2n6/22:5(7Z,10Z,13Z,16Z,19Z))
Species: Homo sapiens
Database: Harmonizome dataset HMDB Metabolites of Enzymes
Link: http://www.hmdb.ca/metabolites/HMDB53866
Set type: metabolite
Association: protein-metabolite associations by manual literature curation
Measurement: association by literature curation

Genes (34):
- DGAT2 (diacylglycerol O-acyltransferase 2)
- CPT1B (carnitine palmitoyltransferase 1B)
- APOA4 (apolipoprotein A4)
- APOE (apolipoprotein E)
- PNLIPRP1 (pancreatic lipase related protein 1)
- SLC27A1 (solute carrier family 27 member 1)
- DGAT1 (diacylglycerol O-acyltransferase 1)
- PLB1 (phospholipase B1)
- PNLIPRP2 (pancreatic lipase related protein 2 (gene/pseudogene))
- CEL (carboxyl ester lipase)
- LIPF (lipase F, gastric type)
- LIPG (lipase G, endothelial type)
- LIPE (lipase E, hormone sensitive type)
- P4HB (prolyl 4-hydroxylase subunit beta)
- CD36 (CD36 molecule (CD36 blood group))
- APOA5 (apolipoprotein A5)
- MOGAT1 (monoacylglycerol O-acyltransferase 1)
- LPL (lipoprotein lipase)
- LIPA (lipase A, lysosomal acid type)
- MOGAT3 (monoacylglycerol O-acyltransferase 3)
- CES1 (carboxylesterase 1)
- LIPC (lipase C, hepatic type)
- APOC3 (apolipoprotein C3)
- MTTP (microsomal triglyceride transfer protein)
- PNLIP (pancreatic lipase)
- CPT2 (carnitine palmitoyltransferase 2)
- PNPLA4 (patatin like domain 4, phospholipase and triacylglycerol lipase)
- APOA1 (apolipoprotein A1)
- CETP (cholesteryl ester transfer protein)
- MGLL (monoglyceride lipase)
- MOGAT2 (monoacylglycerol O-acyltransferase 2)
- APOB (apolipoprotein B)
- CPT1A (carnitine palmitoyltransferase 1A)
- PNPLA3 (patatin like domain 3, 1-acylglycerol-3-phosphate O-acyltransferase)
